termination of mitochondrial transcription
Bos taurus, Gene Ontology annotations

A transcription termination process that completes the production of a primary mitochondrial transcript.

Identifier: GO:0006393
Synonyms: mitochondrial transcription termination; RNA transcription termination from mitochondrial promoter
Parent terms: is a mitochondrial RNA metabolic process; is a DNA-templated transcription termination; part of mitochondrial transcription
Aspect: biological process
Evidence codes: IBA biological aspect of ancestor

Genes annotated directly (2):
- G3N2I6: involved in, IBA
- MTERF2 (mitochondrial transcription termination factor 2): involved in, IBA
